Organism: Homo sapiens
Source: Enrichr library Enrichr Users Contributed Lists 2020
Set type: gene lists contributed by users
Resource: https://maayanlab.cloud/Enrichr

Genes (703):
ABCA15P, ABCA17P, ABCA3, ABCG1, ABLIM2, ACADL, ACHE, ACSL1, ACSL5, ACSM3, ACVRL1, ADAMTS1, ADAMTS17, ADAMTS6, ADAMTS9, ADAMTSL3, ADCY3, ADCY9, ADCYAP1, ADM2, ADRA1D, AGAP2, AGPAT2, AGPAT3, AK7,
ALOXE3, AMZ1, ANK2, ANKHD1, ANKHD1-EIF4EBP3, ANKRD12, ANKRD29, ANKRD34B, ANKRD6, ANO1, ANXA2R, ANXA8, ANXA8L1, AP1G2, APOA5, ARC, AREG, ARG2, ARHGAP22, ARHGAP24, ARHGAP8, ARHGEF16, ARHGEF18, ARHGEF7, ARMCX3,
ARMCX5-GPRASP2, ARVCF, ASCL2, ATP2A3, ATP6V0D2, B3GAT1, BARX1, BARX2, BATF3, BCL11A, BCL7A, BDNF, BEND4, BGN, BLOC1S5, BMP2, BMP4, BMP6, BMP7, BORCS8-MEF2B, BRAF, BRD1, BRDT, BSN, BSND,
C1QTNF1, C5AR1, CACNA1D, CACNA2D3, CALB2, CALCRL, CAMK2G, CAMK2N2, CAPN11, CAPRIN2, CARD11, CARNS1, CASQ1, CAST, CATSPERG, CBLN1, CCBE1, CCDC120, CCDC61, CCDC78, CCDC88C, CCL20, CCL26, CD8A, CDC42EP1,
CDC50B, CDH26, CDHR2, CDK5R2, CDKL5, CEBPA, CELA2A, CELA2B, CELA3A, CELA3B, CELF6, CELSR1, CEP131, CES4A, CFAP58, CHL1, CHMP4C, CHST15, CHST7, CHSY3, CIB1, CIMAP1D, CLDN7, CLIC1, CLIC6,
CNIH2, COLEC12, COX6B2, COX7B, CPNE5, CREB5, CREBRF, CRHR1, CRIP3, CRLF1, CRYBA2, CRYM, CSTB, CXXC1, CYP26A1, CYP2R1, CYS1, DACH1, DAPK1, DBX2, DCAF4, DCAF4L1, DCAF4L2, DCTPP1, DDR1,
DGAT2, DIRAS1, DIXDC1, DLG2, DLGAP5, DLL4, DMBX1, DMKN, DNAJB8, DNAJC1, DNASE2B, DNM3, DNMT3A, DPYSL2, DSC2, DSC3, DTD1, DUOXA1, DVL3, E2F1, EBF4, EDARADD, EDN1, EEF1A2, EFHD1,
EFNB1, ELAVL3, ELOVL2, ELOVL7, EMILIN2, EML1, EOMES, EPB41L4A, EPB41L4B, EPHA4, EPHB6, EPS8L1, ERICH2, ESPN, ESRRG, ESYT3, F2RL3, F8A1, F8A2, F8A3, FAM124A, FAM171B, FAM221B, FBRSL1, FBXL7,
FBXO2, FBXO44, FCHO1, FCHO2, FER1L4, FGF19, FGF21, FGF5, FGFR3, FHL1, FIBCD1, FILIP1, FLI1, FLT1, FOXC1, FOXD1, FOXO1, FOXO4, FOXP1, FOXP2, FRAS1, FRS3, FTO, FUT1, FYN,
G0S2, GABRA2, GABRA4, GAL, GALNT12, GALNT6, GALNT9, GAS7, GATA2, GBX1, GCH1, GCNT3, GDPGP1, GFI1, GFPT2, GFY, GKN1, GNAO1, GNAZ, GOT1, GPAM, GPC2, GPIHBP1, GPM6A, GPM6B,
GPR108, GPR160, GPR63, GPR85, GPR88, GPRASP2, GPRC5C, GPX4, GRB10, GRHL3, GRID1, GRTP1, GSX2, GTSF1L, GUCA1B, HAGHL, HAPLN4, HAUS7, HELT, HES3, HIC2, HID1, HIF3A, HLA-DRB1, HLA-DRB3,
HLA-DRB4, HLA-DRB5, HMX3, HRH1, HRK, HSD11B2, HSPBAP1, HTR6, IDS, IFITM10, IFT25, IGDCC4, IGFN1, IGSF11, IL1A, IL20, IL21R, ILK, INSL6, INSRR, IQSEC3, IRF5, ISM1, ISM2, ITIH5,
JMY, JOSD1, KALRN, KANSL1, KBTBD11, KCNF1, KCNH8, KCNK15, KCNK3, KCNMB4, KCNN1, KCNS3, KCTD1, KCTD12, KCTD17, KDM7A, KHDRBS3, KIRREL3, KLHDC7B, KLHL14, KLHL24, KLHL29, KLHL35, KLK1, KLRG2,
KNCN, KREMEN2, KRT79, KRTAP2-1, KRTAP2-2, KRTAP2-3, KRTAP2-4, KY, L3MBTL3, LAMC3, LANCL3, LBH, LCN10, LEF1, LGMN, LGR5, LHX1, LHX6, LIMK2, LIMS2, LINC02210-CRHR1, LINGO1, LLGL2, LMF1, LMO2,
LMX1B, LPAR6, LRRC42, LRRN2, LTA4H, LYPD6, LYSMD4, LZTFL1, MAG, MAGED2, MAN1C1, MAP1A, MAP1B, MAP3K13, MAP4K2, MAP9, MAPK4, MAPRE3, MAPT, MAST1, MAST4, MAX, MCF2L, MEF2B, MEGF11,
MEST, MGAT5B, MICAL2, MLPH, MMP9, MN1, MRGPRX2, MRGPRX3, MRGPRX4, MSI1, MSMO1, MSX1, MTA1, MTDH, MTMR14, MTSS1, MTURN, MTUS2, MXI1, MYH14, MYH9, MYO1D, MYPOP, NAGS, NCEH1,
NDUFA3, NDUFAF4, NDUFB7, NDUFS7, NECAB2, NEDD4L, NEDD9, NEU2, NEURL3, NEURL4, NGEF, NGFR, NHLH2, NHP2, NKAIN1, NKAIN3, NKD1, NKX2-1, NLRC5, NLRP1, NLRP12, NME9, NMUR1, NOG, NOTCH3,
NOVA2, NPAS1, NPDC1, NPY, NRN1, NRXN3, NSFL1C, NTF4, NTNG1, NTRK1, NUS1, NXPH4, ONECUT1, OPA3, OR2V1, OR2V2, OR6C70, OSBP2, OSCAR, OTUB2, OTUD1, OVOL2, P4HA3, PABPC1L, PALD1,
PALLD, PAPPA, PAPSS1, PAX2, PCDH10, PCDH8, PCLO, PDE10A, PDE1C, PDE3B, PDE4A, PDE4B, PDE9A, PDGFA, PDK3, PDX1, PELI3, PHF21B, PI16, PITX1, PKD1, PKDCC, PKN1, PLAU, PLCL2,
PLIN4, PNMA2, POLH, POLR2E, POU3F2, PPA1, PPIC, PPM1E, PPM1N, PPP2R2C, PPP2R5C, PPP2R5E, PRAP1, PRDM1, PRDM8, PRICKLE4, PRKAG2, PRKCE, PRKCG, PRKG1, PROX1, PRR5, PRR5L, PRRT4, PRTG,
PSMA1, PTDSS2, PTGER3, PTHLH, PTPRM, PTPRN, PTPRU, PYY, PYY3, RAB15, RAB1A, RAB39A, RAB3IP, RALGPS1, RANBP2, RASAL1, RASD2, RASGEF1C, RCN3, RDH13, RELN, RETN, RFX8, RGS17, RNASE10,
RNASET2, RND1, RNF149, ROBO2, ROPN1, ROPN1B, RORA, RORB, RPGRIP1L, RRP1, RRP8, RTBDN, RTN2, RUFY3, RUNX3, S1PR1, SAMD11, SBSN, SCOC, SDHAF1, SDR16C5, SEC24D, SEC31B, SEMA4B, SEMA4F,
SEMA6B, SH2D5, SH3BGRL2, SHANK1, SHISA3, SHROOM2, SHROOM4, SIM2, SIX5, SLC15A1, SLC16A10, SLC1A2, SLC22A15, SLC24A3, SLC2A13, SLC35F2, SLC43A2, SLC4A8, SLC4A9, SLC51A, SLC51B, SLC6A17, SLC9A7, SMCO4, SMIM1,
SMOC1, SNCAIP, SORCS2, SOX8, SOX9, SP6, SP8, SPECC1, SPEG, SPMAP2, SPON2, SPSB4, SRMS, ST8SIA1, ST8SIA5, STAG3, STK11, STMN3, STRADB, STX11, STX1B, SVEP1, SYCE3, SYNGR1, SYNGR3,
SYP, SYT12, SYT17, SYT7, TAC1, TAL1, TANGO2, TBC1D1, TBC1D4, TESC, TET1, TEX19, THAP4, TIE1, TLE2, TLR2, TM6SF1, TMC5, TMCC3, TMEM126B, TMEM185A, TMEM37, TMEM44, TMEM51, TMEM59L,
TMEM63C, TMEM74B, TMEM8B, TMPRSS11D, TMTC1, TNFRSF8, TNXA, TNXB, TOM1, TOR2A, TOR4A, TP53I11, TPBGL, TPD52L1, TPM4, TPPP3, TRABD, TRAK2, TREM1, TRIM34, TRIM6, TRIM63, TRIM7, TRIP10, TSC22D3,
TSHZ2, TSHZ3, TSLP, TSPAN17, TTC24, TTC27, TTC28, TUBA8, UNC13A, UNC13B, UNC5B, UPRT, UST, VAC14, VASH2, VAX1, VOPP1, VPS37D, VSIG2, WBP2NL, WDR17, WIPF1, WNT11, WNT2B, WNT7B,
WT1, WT1-AS, XK, XPO5, XYLT1, ZBP1, ZBTB44, ZBTB7A, ZC4H2, ZCCHC2, ZDHHC23, ZFHX2, ZIC5, ZNF107, ZNF208, ZNF318, ZNF423, ZNF467, ZNF503, ZNF512B, ZNF521, ZNF585A, ZNF585B, ZNF704, ZNF729,
ZNF839, ZNF91, ZNF99

Gene list: h3k27 promoter
